Compound: 5,6-Dichloro-1-beta-D-ribofuranosylbenzimidazole
Species: Homo sapiens
Database: DSigDB
Evidence: PubChem bioassay activity

Targets (3):
- TDP1 (tyrosyl-DNA phosphodiesterase 1): Potency 14.581 uM
- IL1B (interleukin 1 beta)
- ATAD5 (ATPase family AAA domain containing 5): Potency 8.9125 uM
